# Klatskin's tumor

Organism: Saccharomyces cerevisiae S288C
Source: Alliance of Genome Resources disease annotations
Evidence codes: IEA electronic annotation

An intrahepatic cholangiocarcinoma arising near or at the confluence of the right and left hepatic ducts.

Associated genes (2):
- GAT1 (Gat1p): implicated via orthology, IEA based on GATA6 (Hsa)
- GZF3 (Gzf3p): implicated via orthology, IEA based on GATA6 (Hsa)

Identifier: DOID:4927
Synonyms: hilar cholangiocarcinoma; hilar cholangiocarcinomas; hilar cholangiocellular carcinoma; Klatskin's tumour; Klatskins tumor; Klatskin tumor
Parent terms: is a intrahepatic cholangiocarcinoma
